Gene list: PRKAA1 human kinase ARCHS4 coexpression
Species: Homo sapiens
Database: Enrichr library ARCHS4 Kinases Coexp
Set type: genes whose expression correlates most with the named gene across public RNA-seq samples
Resource: http://amp.pharm.mssm.edu/archs4

Genes (299):
ABHD2, AC013264.1, AC090094.1, ACOX1, ACSL4, ACTN4, ACTR3, ADAM10, ADAM9, ADGRG6, AFF4, AFTPH, AHCTF1, AHNAK, AHR, AIDA, ALCAM, ANKRD13A, ANLN, ANO6, AP1G1, APOL6, ARFGEF1, ARFGEF2, ARHGEF12,
ARHGEF28, ASPH, ASXL2, ATL3, ATP11B, ATP13A3, ATP8B1, BIVM-ERCC5, BLTP2, BMP2K, BPNT2, BTN3A3, CANX, CAPN2, CAST, CAV2, CD2AP, CD46, CD55, CD59, CEP120, CIAO2AP2, CLINT1, CLIP4, CLPTM1L,
CLTC, CLTCL1, CMPK1, CMTM6, CNOT1, CPD, CPNE3, CPS1, CPT1A, CRIM1, CTBS, CTNNAL1, CTNND1, CUL4A, CUL4B, CYLD, DDX3X, DIS3, DLC1, DLG1, DNAJC13, DOCK5, DPY19L4, DTX3L, ECPAS,
EDEM3, EFCAB14, EFR3A, EHF, EIF4B, EIF4E3, ELK3, ELK4, ENTPD5, EPS15, ERAP1, ERBIN, ERGIC1, ERMP1, ESYT2, FAM120A, FAM91A1, FLNB, FNDC3B, FOLH1, FOXS1, FZD6, GABPA, GALNT1, GALNT10,
GALNT3, GALNT7, GBA1, GBP3, GCLM, GLP2R, GNE, GNG12, GOLPH3, GSR, GUSBP6, HDLBP, HECTD1, HIF1A, IBTK, ICE1, IGF2R, IL13RA1, IL6ST, INPP4B, INTS2, IPO7, IQGAP1, ISY1-RAB43, ITCH,
ITGAV, ITGB1, ITPR3, ITPRID2, JAK1, KDM2A, KIAA1671, KIF13A, KIF5B, KLF10, KLF3, KLF5, LAMC1, LASP1, LIMA1, LMAN1, LMO7, LNPEP, LPGAT1, LRBA, LRRC58, LRRFIP1, LYSMD3, MAN1A1, MAN2A1,
MAOA, MAP3K2, MBD2, MBNL1, MED13, MET, MFSD6, MME, MPP7, MTFR1, MTMR12, MTND2P29, MTPN, MYH9, MYO1C, MYOF, NBEAP3, NBR1, NEK7, NFAT5, NFE2L2, NOTCH2, NR2C2, NSUN2, NUFIP2,
OGT, OSBPL8, OSMR, OTULIN, PAK6, PANK3, PARP4, PCGF5, PCNX1, PCYT1A, PDCD6IP, PDE3A, PDE4D, PDS5A, PI4K2B, PICALM, PIK3C2G, PKN2, PLD1, PLEKHA2, PLOD2, POFUT1, PON3, PPP2R5A, PPP4R2,
PPY, PPY2P, PRKAR1A, PRRC1, PTBP3, PTPRC, PTPRJ, PTPRK, PURB, RAB27B, RABGAP1L, RAD21, RAD23B, RALGAPB, RASSF3, RBL2, RBM11, REEP5, RICTOR, RNF169, ROCK2, RP11-146B14.1, RP11-343C2.7, RP11-598P20.5, RPS6KA3,
SAMD9, SEC23A, SEC31A, SETD7, SETX, SGK1, SGMS2, SH3D19, SLAIN2, SLC35F5, SLC38A2, SLC5A8, SLC71A2, SLFN5, SLK, SLMAP, SMAD3, SMCHD1, SP3, SPCS3, SPG11, SPOPL, ST3GAL1, STOM, STRN,
SYNJ2, TAB3, TANC1, TC2N, TGFBR2, TGOLN2, TLN1, TM9SF3, TMED5, TMED7, TMEM123, TMEM181, TMOD3, TMX3, TNPO1, TOMM70, TPM4, TRAK2, TRAM1, TRAPPC10, TRIP12, TRPM7, TSNAX, TWF1, TXNRD1,
UAP1, UBE3C, UBP1, UBQLN1, UGCG, UGGT1, UHMK1, USP15, USP24, UTRN, VPS13A, WASHC4, WDR26, XRN1, YPEL2, ZC3H11A, ZDHHC20, ZDHHC5, ZFP91, ZMPSTE24, ZNF16, ZNF664, ZNF800, ZNRF2
